Organism: Mus musculus
Source: Gene Ontology annotations
Aspect: molecular function
Evidence codes: IEA electronic annotation; ISO sequence orthology; ISS sequence or structural similarity

Genes annotated directly (1):
- Rida: enables, ISS; IEA; ISO

GO term: 2-iminopropanoate deaminase activity
Catalysis of the reaction: 2-iminopropanoate + H2O = NH4+ + pyruvate.
Identifier: GO:0120243
Parent terms: is a 2-iminobutanoate/2-iminopropanoate deaminase activity
